Organism: Gallus gallus
Source: Gene Ontology annotations
Aspect: molecular function
Evidence codes: IEA electronic annotation

Genes annotated directly (1):
- NUDT1 (nudix hydrolase 1): enables, IEA

GO term: ATP diphosphatase activity
Catalysis of the reaction: ATP + H2O = AMP + H+ + diphosphate.
Identifier: GO:0047693
Synonyms: adenosine triphosphate pyrophosphatase activity; ATP diphosphohydrolase (diphosphate-forming); ATP pyrophosphatase activity
Parent terms: is a nucleoside triphosphate diphosphatase activity
